hypopituitarism
Homo sapiens, DISEASES (Jensen lab), knowledge channel; confidence from 1 to 5

A pituitary gland disease characterized by the decreased secretion of one or more of the eight hormones normally produced by the pituitary gland.

Identifier: DOID:9406
Synonyms: adenohypophyseal hyposecretion; anterior pituitary hyposecretion syndrome; pituitary hormone deficiency; pituitary hypofunction; pituitary insufficiency
Parent terms: is a pituitary gland disease
Child terms with annotated genes: isolated growth hormone deficiency (3); combined pituitary hormone deficiency (27)

Genes annotated directly: confidence 5, MedlinePlus (30):
- PROKR2 (prokineticin receptor 2)
- GH1 (growth hormone 1)
- OTX2 (orthodenticle homeobox 2)
- ROBO1 (roundabout guidance receptor 1)
- FGFR1 (fibroblast growth factor receptor 1)
- TBC1D32 (TBC1 domain family member 32)
- POU1F1 (POU class 1 homeobox 1)
- PROP1 (PROP paired-like homeobox 1)
- HESX1 (HESX homeobox 1)
- IGSF1 (immunoglobulin superfamily member 1)
- RNPC3 (RNA binding region (RNP1, RRM) containing 3)
- SOX2 (SRY-box transcription factor 2)
- TCF7L1 (transcription factor 7 like 1)
- TGIF1 (TGFB induced factor homeobox 1)
- SOX3 (SRY-box transcription factor 3)
- GHRHR (growth hormone releasing hormone receptor)
- FGF8 (fibroblast growth factor 8)
- BTK (Bruton tyrosine kinase)
- BMP4 (bone morphogenetic protein 4)
- ZSWIM6 (zinc finger SWIM-type containing 6)
- FOXA2 (forkhead box A2)
- GLI3 (GLI family zinc finger 3)
- ARNT2 (aryl hydrocarbon receptor nuclear translocator 2)
- PNPLA6 (patatin like domain 6, lysophospholipase)
- GLI2 (GLI family zinc finger 2)
- LHX4 (LIM homeobox 4)
- PAX6 (paired box 6)
- RAX (retina and anterior neural fold homeobox)
- LHX3 (LIM homeobox 3)
- CHD7 (chromodomain helicase DNA binding protein 7)
